# TG(20:2n6/24:1(15Z)/20:3n6)

Organism: Homo sapiens
Source: Harmonizome dataset HMDB Metabolites of Enzymes
Set type: metabolite
Association: protein-metabolite associations by manual literature curation
Measurement: association by literature curation

Genes (34):
- APOA1 (apolipoprotein A1)
- APOA4 (apolipoprotein A4)
- APOA5 (apolipoprotein A5)
- APOB (apolipoprotein B)
- APOC3 (apolipoprotein C3)
- APOE (apolipoprotein E)
- CD36 (CD36 molecule (CD36 blood group))
- CEL (carboxyl ester lipase)
- CES1 (carboxylesterase 1)
- CETP (cholesteryl ester transfer protein)
- CPT1A (carnitine palmitoyltransferase 1A)
- CPT1B (carnitine palmitoyltransferase 1B)
- CPT2 (carnitine palmitoyltransferase 2)
- DGAT1 (diacylglycerol O-acyltransferase 1)
- DGAT2 (diacylglycerol O-acyltransferase 2)
- LIPA (lipase A, lysosomal acid type)
- LIPC (lipase C, hepatic type)
- LIPE (lipase E, hormone sensitive type)
- LIPF (lipase F, gastric type)
- LIPG (lipase G, endothelial type)
- LPL (lipoprotein lipase)
- MGLL (monoglyceride lipase)
- MOGAT1 (monoacylglycerol O-acyltransferase 1)
- MOGAT2 (monoacylglycerol O-acyltransferase 2)
- MOGAT3 (monoacylglycerol O-acyltransferase 3)
- MTTP (microsomal triglyceride transfer protein)
- P4HB (prolyl 4-hydroxylase subunit beta)
- PLB1 (phospholipase B1)
- PNLIP (pancreatic lipase)
- PNLIPRP1 (pancreatic lipase related protein 1)
- PNLIPRP2 (pancreatic lipase related protein 2 (gene/pseudogene))
- PNPLA3 (patatin like domain 3, 1-acylglycerol-3-phosphate O-acyltransferase)
- PNPLA4 (patatin like domain 4, phospholipase and triacylglycerol lipase)
- SLC27A1 (solute carrier family 27 member 1)

Link: http://www.hmdb.ca/metabolites/HMDB53447
